cerebellum structural organization
Canis lupus familiaris, Gene Ontology annotations

The process that contributes to the act of creating the structural organization of the cerebellum. This process pertains to the physical shaping of a rudimentary structure. The cerebellum is the portion of the brain in the back of the head between the cerebrum and the pons. The cerebellum controls balance for walking and standing, modulates the force and range of movement and is involved in the learning of motor skills.

Identifier: GO:0021589
Synonyms: cerebellum structural organisation
Parent terms: is a anatomical structure arrangement; part of hindbrain structural organization; part of cerebellum morphogenesis
Aspect: biological process
Evidence codes: IEA electronic annotation

Genes annotated directly (1):
- HSPA5 (heat shock protein family A (Hsp70) member 5): involved in, IEA
